Gene set: PMC7757029 F3
Species: Homo sapiens
Database: Enrichr library PFOCR Pathways 2023
Study: PMC7757029
Set type: genes read from a pathway figure of a published paper
Resource: https://pfocr.wikipathways.org/

Genes (19):
- APC (APC regulator of Wnt signaling pathway)
- CCND1 (cyclin D1)
- CDK4 (cyclin dependent kinase 4)
- CDK6 (cyclin dependent kinase 6)
- CDKN1A (cyclin dependent kinase inhibitor 1A)
- CTNNB1 (catenin beta 1)
- E2F1 (E2F transcription factor 1)
- ESR1 (estrogen receptor 1)
- FOS (Fos proto-oncogene, AP-1 transcription factor subunit)
- JUN (Jun proto-oncogene, AP-1 transcription factor subunit)
- KRAS (KRas proto-oncogene, GTPase)
- LEF1 (lymphoid enhancer binding factor 1)
- LRP5 (LDL receptor related protein 5)
- LRP6 (LDL receptor related protein 6)
- MAPK1 (mitogen-activated protein kinase 1)
- MYC (MYC proto-oncogene, bHLH transcription factor)
- RB1 (RB transcriptional corepressor 1)
- SP1 (Sp1 transcription factor)
- TP53 (tumor protein p53)
